Organism: Rattus norvegicus
Source: Rat Genome Database Pathway Ontology annotations
Evidence codes: IEA electronic annotation

Genes annotated directly: IEA from KEGG (75):
- Acaa1a (acetyl-CoA acyltransferase 1A)
- Acaa1b (acetyl-Coenzyme A acyltransferase 1B)
- Acadl (acyl-CoA dehydrogenase, long chain)
- Acadm (acyl-CoA dehydrogenase medium chain)
- Acox1 (acyl-CoA oxidase 1)
- Acox2 (acyl-CoA oxidase 2)
- Acox3 (acyl-CoA oxidase 3, pristanoyl)
- Acsbg1 (acyl-CoA synthetase bubblegum family member 1)
- Acsbg2 (acyl-CoA synthetase bubblegum family member 2)
- Acsl1 (acyl-CoA synthetase long-chain family member 1)
- Acsl3 (acyl-CoA synthetase long-chain family member 3)
- Acsl4 (acyl-CoA synthetase long-chain family member 4)
- Acsl5 (acyl-CoA synthetase long-chain family member 5)
- Acsl6 (acyl-CoA synthetase long-chain family member 6)
- Adipoq (adiponectin, C1Q and collagen domain containing)
- Angptl4 (angiopoietin-like 4)
- Apoa1 (apolipoprotein A1)
- Apoa2 (apolipoprotein A2)
- Apoa5 (apolipoprotein A5)
- Apoc3 (apolipoprotein C3)
- Aqp7 (aquaporin 7)
- Cd36 (CD36 molecule)
- Cd36l1 (CD36 molecule like 1)
- Cpt1a (carnitine palmitoyltransferase 1A)
- Cpt1b (carnitine palmitoyltransferase 1B)
- Cpt1c (carnitine palmitoyltransferase 1c)
- Cpt2 (carnitine palmitoyltransferase 2)
- Cyp27a1 (cytochrome P450, family 27, subfamily a, polypeptide 1)
- Cyp4a1 (cytochrome P450, family 4, subfamily a, polypeptide 1)
- Cyp4a2 (cytochrome P450, family 4, subfamily a, polypeptide 2)
- Cyp4a3 (cytochrome P450, family 4, subfamily a, polypeptide 3)
- Cyp4a8 (cytochrome P450, family 4, subfamily a, polypeptide 8)
- Cyp7a1 (cytochrome P450 family 7 subfamily A member 1)
- Cyp8b1 (cytochrome P450 family 8 subfamily B member 1)
- Dbi (diazepam binding inhibitor, acyl-CoA binding protein)
- Ehhadh (enoyl-CoA hydratase and 3-hydroxyacyl CoA dehydrogenase)
- Fabp1 (fatty acid binding protein 1)
- Fabp2 (fatty acid binding protein 2)
- Fabp3 (fatty acid binding protein 3)
- Fabp4 (fatty acid binding protein 4)
- Fabp5 (fatty acid binding protein 5)
- Fabp6 (fatty acid binding protein 6)
- Fabp7 (fatty acid binding protein 7)
- Fads2 (fatty acid desaturase 2)
- Gk (glycerol kinase)
- Gk2 (glycerol kinase 2)
- Hmgcs2 (3-hydroxy-3-methylglutaryl-CoA synthase 2)
- Ilk (integrin-linked kinase)
- Lpl (lipoprotein lipase)
- Me1 (malic enzyme 1)
- Mmp1 (matrix metallopeptidase 1)
- Nr1h3 (nuclear receptor subfamily 1, group H, member 3)
- Olr1 (oxidized low density lipoprotein receptor 1)
- Pck1 (phosphoenolpyruvate carboxykinase 1)
- Pck2 (phosphoenolpyruvate carboxykinase 2 (mitochondrial))
- Pdpk1 (3-phosphoinositide dependent protein kinase-1)
- Pltp (phospholipid transfer protein)
- Ppara (peroxisome proliferator activated receptor alpha)
- Ppard (peroxisome proliferator-activated receptor delta)
- Pparg
- Rxra (retinoid X receptor alpha)
- Rxrb (retinoid X receptor beta)
- Rxrg (retinoid X receptor gamma)
- Scd (stearoyl-CoA desaturase)
- Scd2 (stearoyl-Coenzyme A desaturase 2)
- Scd4 (stearoyl-coenzyme A desaturase 4)
- Scp2 (sterol carrier protein 2)
- Slc27a1 (solute carrier family 27 member 1)
- Slc27a2 (solute carrier family 27 member 2)
- Slc27a4 (solute carrier family 27 member 4)
- Slc27a5 (solute carrier family 27 member 5)
- Slc27a6 (solute carrier family 27 member 6)
- Sorbs1 (sorbin and SH3 domain containing 1)
- Ubc (ubiquitin C)
- Ucp1 (uncoupling protein 1)

Pathway: eicosanoid signaling pathway via peroxisome proliferator-activated receptor gamma
Identifier: PW:0001147
Synonyms: eicosanoid signaling pathway via PPARG
Parent terms: is a eicosanoid signaling pathway
